Term: brain (part 3 of 3)
Species: Homo sapiens
Database: TISSUES (Jensen lab), knowledge channel; confidence from 1 to 5
Description: 1: The portion of the vertebrate central nervous system that constitutes the organ of thought and neural coordination, includes all the higher nervous centers receiving stimuli from the sense organs and interpreting and correlating them to formulate the motor impulses, is made up of neurons and supporting and nutritive structures, is enclosed within the skull, and is continuous with the spinal cord through the foramen magnum. Also named encephalon. 2: A nervous center in invertebrates comparable in position and function to the vertebrate brain.
Identifier: BTO:0000142
Parent terms: part of central nervous system; part of head
Child terms with annotated genes: meninx (1); brain stem (927); forebrain (1924); glia (33); limbic system (1190); brain endothelium (3); embryonic brain (12)
Aspect: BrendaTissueOBO

Genes annotated directly: confidence 4, UniProtKB-RC, continued:
SLC4A7, CCT2, CCNG2, RDX, DHRS1, LCN15, ALK, FUT9, ZNF470, C6orf62, ZNF652, IFNA5, RICTOR, IRGC, NPHP3, HIPK2, CORO7, H3C4, NDUFV1, GNB4, CRTC2, BAIAP3, MAML2, CCNJ, GPR161,
NOL9, GSN, SEMA3A
